Organism: Mus musculus
Source: miEAA, miRTarBase mature

microRNAs (6):
- mmu-miR-204-5p
- mmu-miR-211-5p
- mmu-miR-466d-5p
- mmu-miR-466i-5p
- mmu-miR-466k
- mmu-miR-466l-5p

microRNA set: 4921509C19Rik
